# great saphenous vein

Organism: Homo sapiens
Source: Harmonizome dataset TISSUES Text-mining Tissue Protein Expression Evidence Scores
Set type: tissue
Association: protein-tissue associations from automated text-mining of biomedical literature
Measurement: association by text-mining

The great saphenous vein goes from the foot all the way up to the saphenous opening, an oval aperture in the broad fascia of the thigh, a fibrous membrane through which the vein passes. (BRENDA Tissue and Enzyme Source Ontology, BTO_0003271)

Genes (60):
- EVL (Enah/Vasp-like)
- NUDT21 (nudix hydrolase 21)
- PARVA (parvin alpha)
- SYNM (synemin)
- CDK5RAP3 (CDK5 regulatory subunit associated protein 3)
- FBXO42 (F-box protein 42)
- GLTP (glycolipid transfer protein)
- BSX (brain specific homeobox)
- NAGPA (N-acetylglucosamine-1-phosphodiester alpha-N-acetylglucosaminidase)
- PRRC2A (proline rich coiled-coil 2A)
- C4A (complement C4A (Chido/Rodgers blood group))
- MKKS (MKKS centrosomal shuttling protein)
- RLN2 (relaxin 2)
- HYLS1 (HYLS1 centriolar and ciliogenesis associated)
- KRTAP1-3 (keratin associated protein 1-3)
- KRTAP1-1 (keratin associated protein 1-1)
- OR10K1 (olfactory receptor family 10 subfamily K member 1)
- RXFP2 (relaxin family peptide receptor 2)
- FBLN5 (fibulin 5)
- VWF (von Willebrand factor)
- RXFP1 (relaxin family peptide receptor 1)
- LOXL1 (lysyl oxidase like 1)
- MTAP (methylthioadenosine phosphorylase)
- NOVA2 (NOVA alternative splicing regulator 2)
- FOXC2 (forkhead box C2)
- THBD (thrombomodulin)
- SMTN (smoothelin)
- ANKRD11 (ankyrin repeat domain 11)
- TAF8 (TATA-box binding protein associated factor 8)
- OR4F29 (olfactory receptor family 4 subfamily F member 29)
- SCG5 (secretogranin V)
- MMP1 (matrix metallopeptidase 1)
- DNM2 (dynamin 2)
- BCL6 (BCL6 transcription repressor)
- CKB (creatine kinase B)
- F5 (coagulation factor V)
- PROCR (protein C receptor)
- TIE1 (tyrosine kinase with immunoglobulin like and EGF like domains 1)
- FSCN3 (fascin actin-bundling protein 3)
- FSCN2 (fascin actin-bundling protein 2, retinal)
- USF1 (upstream transcription factor 1)
- BAX (BCL2 associated X, apoptosis regulator)
- PER3 (period circadian regulator 3)
- HBA1 (hemoglobin subunit alpha 1)
- F8 (coagulation factor VIII)
- ALLC (allantoicase)
- HBA2 (hemoglobin subunit alpha 2)
- PLAT (plasminogen activator, tissue type)
- FBN1 (fibrillin 1)
- MMP2 (matrix metallopeptidase 2)
- UGT1A6 (UDP glucuronosyltransferase family 1 member A6)
- FSCN1 (fascin actin-bundling protein 1)
- MMP9 (matrix metallopeptidase 9)
- BCL2L1 (BCL2 like 1)
- PER1 (period circadian regulator 1)
- MCM8 (minichromosome maintenance 8 homologous recombination repair factor)
- TIMP3 (TIMP metallopeptidase inhibitor 3)
- NRP1 (neuropilin 1)
- HPRT1 (hypoxanthine phosphoribosyltransferase 1)
- CMA1 (chymase 1)
